# CHEMBL219156

Organism: Homo sapiens
Source: DSigDB
Evidence: ChEMBL activity

Targets (1):
- PPARA (peroxisome proliferator activated receptor alpha)
